Organism: Homo sapiens
Source: DIANA-TarBase v9

Targets supported by HITS-CLIP (156):
SLU7 MAP2 GTPBP1 B4GALNT1 ANKRD13D PDE4B GARS1 NASP NLGN3 JADE1 ZMYND8 GDI2 TBR1 SLC23A2 KCTD3 SRRM4 SUMF2 ST6GALNAC6-1 TBPL1 NUP188 UBR3 APBB1 MYL12B ARHGAP20 NUP107
ATP5PB ARHGAP45 VASN SF3B1 CPSF1 GPD2 ARID2 AP1B1 GRIN2B PRKAR1A TOE1 ACLY ARPC4 AK1 DLG4 CELSR3 SMAD3 PEG3 SPECC1L-ADORA2A DDR2 TTC9B PEDS1 RAB3B NEDD9 ENSG00000260914
GPT2 POLR2B ASB3 VPS13D DFFA WASF3 BTF3L4 PRDX4 TIA1 PIGS SVOP H4C6 ZBTB18 NSD1 SLC4A10 CFDP1 PDZD8 ENSG00000273259 PDCD10 PRRC2C ZMYM4 YIPF6 SOCS5 ZFYVE21 NELL2
MAP1A MPRIP UBE2I OBSCN GMPS KIF21A SSTR2 DYNC2I2 KLHL36 TOMM70 CDK13 ENSG00000285589 ENSG00000269590 PTPN5 ZBTB17 STK25 SSU72 YTHDC1 PKN2 PLXNA4 DUSP4 DNAJC13 AEN MINK1 STXBP1
ILF3 PLD2 EGR3 CLDND1 SPIRE1 HIVEP1 CCDC6 ENSG00000284776 ABCG1 ABCA2 REPS1 KLHL9 NRCAM ARNT2 PDLIM7 NCAM2 FLNB SVIL MYO1C DTD1 ZBTB46 SPG7 PRDM2 AKAP9 PRDM5
ITGB4 SERPINA3 MPHOSPH9 MAN2A1 SUPT5H IFI35 SPECC1L RALGAPB VPS4A EIF2B4 ACTN4 TERT MOGS RNF40 POLR1F DST SALL1 HMG20B FOXP4 DROSHA MAG ITGA6 CRTC3 MKRN1 CC2D2A
SEC23A TIMP3 NOTCH2 HNRNPA3 SLC1A4 ITSN2

Targets supported by HITS-CLIP, PAR-CLIP (11):
COL6A2 DYNC1H1 EGFR HNRNPDL MYH9 PLEC SIK3 SLC7A1 SPTAN1 UQCRH WDR83OS

Targets supported by PAR-CLIP (141):
AAMP, ACTB, ACVR1B, ADAR, AGRN, AKIRIN1, ALDH1A3, AMMECR1L, ANKRD17, ARAP1, ARID1A, ARID3B, ARPC5L, ASAP1, ATG3, ATP1A1, ATP2A2, AUP1, AURKAIP1, B4GALT5, BAZ1B, BRD4, BRIX1, BRK1, CALR,
CAPRIN1, CCN1, CCNY, CDC123, CEP170B, CHD3, CHMP1B, CHMP4B, CLPTM1, CLTC, CPSF7, CTSC, DDX21, DGKA, DHX29, DSP, DVL1, EEF2, EIF1, ENSG00000260272, EPAS1, ERCC3, FKBP9, FLNA, FOSL1,
FOXM1, FOXO3, GCN1, GPC6, GSTP1, GTF2F1, HCFC1, HELZ2, HMGCS1, HSP90AA1, HSP90AB1, HUWE1, ITGA3, JADE2, JAG1, KIF1C, KLHL18, KRT19, LAMC1, LARP1, LRP5, LRRC58, MAP3K20, MCL1, MED12,
MGAT4B, MGST1, MKNK2, MLX, MYDGF, MYH14, NACC1, NDUFS8, NONO, ORC5, OSER1, PAF1, PARD6B, PCBP1, PCNX1, PDZD2, PEG10, PFKL, PI4KA, PIGA, PLAU, PLXNB2, PRPF8, PRRC2A, PSMG3,
QSOX1, RALY, RBM4, RDH11, REXO1, RHOA, RNF114, RNF145, RPLP0, RXRB, SARS1, SCRIB, SIX1, SMG5, SMIM7, SORBS3, SQSTM1, SRRM2, SYVN1, TANC2, TBC1D10B, TCERG1, TET3, THBS1, TIMP1,
TMEM145, TNS3, TRAP1, TSC22D2, UBE2Q1, UBR5, URM1, USF2, USP1, WIPI2, WWC1, YWHAE, ZC3H12C, ZC3H13, ZDHHC8, ZSWIM8

microRNA: hsa-miR-3605-3p
